Organism: Homo sapiens
Source: Human Phenotype Ontology gene annotations

Genes with this phenotype in their diseases (160):
- FOXH1: Septopreoptic holoprosencephaly (ORPHA:280195, frequent)
- HEPHL1: pili torti-developmental delay-neurological abnormalities syndrome (OMIM:261990, 1/1)
- NFIB: macrocephaly, acquired, with impaired intellectual development (OMIM:618286, 1/15)
- GABBR2: Non-specific early-onset epileptic encephalopathy (ORPHA:442835, occasional)
- GAS1: Septopreoptic holoprosencephaly (ORPHA:280195, frequent)
- SCN1A: Dravet syndrome (ORPHA:33069, occasional); Non-specific early-onset epileptic encephalopathy (ORPHA:442835, occasional)
- SPEN: Radio-Tartaglia syndrome (OMIM:619312, 2/32)
- PINK1: Young-onset Parkinson disease (ORPHA:2828, very rare)
- SGSM3: autosomal recessive intellectual developmental disorder 84 (OMIM:620401, 1/13)
- SPTBN1: developmental delay, impaired speech, and behavioral abnormalities (OMIM:619475, 1/29)
- ARPC4: developmental delay, language impairment, and ocular abnormalities (OMIM:620141, 1/7)
- TSC1: Tuberous sclerosis complex (ORPHA:805, frequent)
- GABRB2: Non-specific early-onset epileptic encephalopathy (ORPHA:442835, occasional)
- BCORL1: Shukla-Vernon syndrome (OMIM:301029, 2/5)
- SLC1A3: Alternating hemiplegia of childhood (ORPHA:2131, occasional)
- FZR1: Non-specific early-onset epileptic encephalopathy (ORPHA:442835, occasional)
- PLA2G6: PLA2G6-related neurodegeneration, infantile-onset (ORPHA:35069, occasional); neurodegeneration with brain iron accumulation 2B (OMIM:610217)
- VPS16 (VPS16 core subunit of CORVET and HOPS complexes): dystonia 30 (OMIM:619291, 2/19)
- KDM6B: neurodevelopmental disorder with coarse facies and mild distal skeletal abnormalities (OMIM:618505, 2/2)
- MAPT: Classic progressive supranuclear palsy syndrome (ORPHA:240071, frequent)
- PARS2: Non-specific early-onset epileptic encephalopathy (ORPHA:442835, occasional)
- LGI1: Epilepsy with auditory features (ORPHA:101046, very rare)
- YWHAG: Non-specific early-onset epileptic encephalopathy (ORPHA:442835, occasional)
- GABRA1: Dravet syndrome (ORPHA:33069, occasional)
- PANK2: Atypical pantothenate kinase-associated neurodegeneration (ORPHA:216873, frequent)
- SLC38A3: Non-specific early-onset epileptic encephalopathy (ORPHA:442835, occasional)
- TGIF1: Septopreoptic holoprosencephaly (ORPHA:280195, frequent)
- IL1RAPL1: intellectual developmental disorder, X-linked 21 (OMIM:300143, 2/5)
- DLL1: Septopreoptic holoprosencephaly (ORPHA:280195, frequent)
- PODXL: Young-onset Parkinson disease (ORPHA:2828, very rare)
- SHH: Septopreoptic holoprosencephaly (ORPHA:280195, frequent)
- SIX3: Septopreoptic holoprosencephaly (ORPHA:280195, frequent)
- MT-TL2: Alternating hemiplegia of childhood (ORPHA:2131, occasional)
- GABRA5: Non-specific early-onset epileptic encephalopathy (ORPHA:442835, occasional)
- SNCA: Hereditary late-onset Parkinson disease (ORPHA:411602, occasional); Young-onset Parkinson disease (ORPHA:2828, very rare)
- PHIP: PHIP-related behavioral problems-intellectual disability-obesity-dysmorphic features syndrome (OMIM:617991); PHIP-related behavioral problems-intellectual disability-obesity-dysmorphic features syndrome (ORPHA:589905, frequent)
- SCN9A: Dravet syndrome (ORPHA:33069, occasional)
- ATP1A2: Alternating hemiplegia of childhood (ORPHA:2131, occasional); Non-specific early-onset epileptic encephalopathy (ORPHA:442835, occasional)
- LRRC7: autosomal dominant intellectual developmental disorder 77 (OMIM:621415, 3/3)
- SCN8A: Non-specific early-onset epileptic encephalopathy (ORPHA:442835, occasional)
- DPYSL5: Ritscher-Schinzel syndrome 4 (OMIM:619435, 1/7)
- MAGEL2: Schaaf-Yang syndrome (ORPHA:398069, occasional); Schaaf-Yang syndrome (OMIM:615547)
- PTCHD1: autism, susceptibility to, X-linked 4 (OMIM:300830)
- UFSP2: Non-specific early-onset epileptic encephalopathy (ORPHA:442835, occasional)
- H4C5: Tessadori-Van Haaften neurodevelopmental syndrome 3 (OMIM:619950, 1/17)
- EIF4G1: Hereditary late-onset Parkinson disease (ORPHA:411602, occasional)
- FUZ: Caudal regression syndrome (ORPHA:3027, very frequent)
- DNAJC13: Hereditary late-onset Parkinson disease (ORPHA:411602, occasional)
- AFF2: FRAXE intellectual disability (ORPHA:100973, frequent); FRAXE intellectual disability (OMIM:309548)
- HCN1: Non-specific early-onset epileptic encephalopathy (ORPHA:442835, occasional)
- CELF2: Non-specific early-onset epileptic encephalopathy (ORPHA:442835, occasional)
- GRIN2A: Landau-Kleffner syndrome (ORPHA:98818, occasional)
- CEP152: microcephaly 9, primary, autosomal recessive (OMIM:614852, 3/3)
- DISP1: Septopreoptic holoprosencephaly (ORPHA:280195, frequent)
- USP7: Hao-Fountain syndrome due to 16p13.2 microdeletion (ORPHA:500055, occasional)
- MAOA: Brunner syndrome (OMIM:300615)
- GNB2: neurodevelopmental disorder with hypotonia and dysmorphic facies (OMIM:619503, 1/12)
- PACS2: Non-specific early-onset epileptic encephalopathy (ORPHA:442835, occasional)
- UBA5: Non-specific early-onset epileptic encephalopathy (ORPHA:442835, occasional)
- PPP3CA: Non-specific early-onset epileptic encephalopathy (ORPHA:442835, occasional)
- EP300: Rubinstein-Taybi syndrome due to CREBBP mutations (OMIM:180849); Rubinstein-Taybi syndrome due to EP300 haploinsufficiency (ORPHA:353284, frequent)
- FGF12: Non-specific early-onset epileptic encephalopathy (ORPHA:442835, occasional)
- HIVEP2: intellectual developmental disorder, autosomal dominant 43 (OMIM:616977, 3/9)
- DNAJC6: Young-onset Parkinson disease (ORPHA:2828, very rare)
- GABRA2: Non-specific early-onset epileptic encephalopathy (ORPHA:442835, occasional)
- SZT2: Non-specific early-onset epileptic encephalopathy (ORPHA:442835, occasional)
- TSC2: Tuberous sclerosis complex (ORPHA:805, frequent)
- NTRK2 (neurotrophic receptor tyrosine kinase 2): Non-specific early-onset epileptic encephalopathy (ORPHA:442835, occasional)
- CLTC: intellectual developmental disorder, autosomal dominant 56 (OMIM:617854, 1/12); Non-specific early-onset epileptic encephalopathy (ORPHA:442835, occasional)
- RHOBTB2: Alternating hemiplegia of childhood (ORPHA:2131, occasional)
- PARK7: Young-onset Parkinson disease (ORPHA:2828, very rare)
- ATP1A3: Alternating hemiplegia of childhood (ORPHA:2131, occasional); Non-specific early-onset epileptic encephalopathy (ORPHA:442835, occasional)
- FOXG1: Non-specific early-onset epileptic encephalopathy (ORPHA:442835, occasional)
- CACNA2D1: Non-specific early-onset epileptic encephalopathy (ORPHA:442835, occasional)
- DALRD3: Non-specific early-onset epileptic encephalopathy (ORPHA:442835, occasional)
- VPS13C (vacuolar protein sorting 13 homolog C): Young-onset Parkinson disease (ORPHA:2828, very rare)
- UCHL1: Young-onset Parkinson disease (ORPHA:2828, very rare)
- WDR62: microcephaly 2, primary, autosomal recessive, with or without cortical malformations (OMIM:604317)
- FBXO28: Non-specific early-onset epileptic encephalopathy (ORPHA:442835, occasional)
- CREBBP: Rubinstein-Taybi syndrome due to CREBBP mutations (OMIM:180849); Rubinstein-Taybi syndrome due to 16p13.3 microdeletion (ORPHA:353281, frequent); Rubinstein-Taybi syndrome due to CREBBP mutations (ORPHA:353277, frequent)
- POLA1: X-linked intellectual disability, van Esch type (OMIM:301030, 1/9)
- LRRK2: Hereditary late-onset Parkinson disease (ORPHA:411602, occasional); Young-onset Parkinson disease (ORPHA:2828, very rare)
- PTCH1: Septopreoptic holoprosencephaly (ORPHA:280195, frequent)
- CACNA1B (calcium voltage-gated channel subunit alpha1 B): Non-specific early-onset epileptic encephalopathy (ORPHA:442835, occasional)
- GRIN2D: Non-specific early-onset epileptic encephalopathy (ORPHA:442835, occasional)
- GON4L: Li-Takada-Miyake syndrome (OMIM:621212, 1/1)
- CDH2 (cadherin 2): agenesis of corpus callosum, cardiac, ocular, and genital syndrome (OMIM:618929, 1/8)
- ATP6V1A: Non-specific early-onset epileptic encephalopathy (ORPHA:442835, occasional)
- SUGCT: Glutaric acidemia type 3 (ORPHA:35706, occasional)
- DEPDC5: Non-specific early-onset epileptic encephalopathy (ORPHA:442835, occasional)
- NTRK1: Hereditary sensory and autonomic neuropathy type 4 (ORPHA:642, occasional)
- AARS1: Non-specific early-onset epileptic encephalopathy (ORPHA:442835, occasional)
- SLC2A1: Alternating hemiplegia of childhood (ORPHA:2131, occasional)
- SCN1B (sodium voltage-gated channel beta subunit 1): Dravet syndrome (ORPHA:33069, occasional)
- AHDC1: AHDC1-related intellectual disability - obstructive sleep apnea - mild dysmorphism syndrome (OMIM:615829, 3/6)
- NODAL: Septopreoptic holoprosencephaly (ORPHA:280195, frequent)
- DHDDS: Non-specific early-onset epileptic encephalopathy (ORPHA:442835, occasional)
- RAB32: Parkinson disease 26, autosomal dominant, susceptibility to (OMIM:620923, 2/2)
- STIL: Septopreoptic holoprosencephaly (ORPHA:280195, frequent)
- CDON: Septopreoptic holoprosencephaly (ORPHA:280195, frequent)
- SYNGAP1: Non-specific early-onset epileptic encephalopathy (ORPHA:442835, occasional)
- DNMT1: hereditary sensory neuropathy-deafness-dementia syndrome (OMIM:614116)
- MICAL1: Epilepsy with auditory features (ORPHA:101046, very rare)
- UBTF (upstream binding transcription factor): Childhood-onset motor and cognitive regression syndrome with extrapyramidal movement disorder (ORPHA:500180, occasional)
- EEF1A2: Non-specific early-onset epileptic encephalopathy (ORPHA:442835, occasional)
- CYFIP2: Non-specific early-onset epileptic encephalopathy (ORPHA:442835, occasional)
- CACNA1A: Alternating hemiplegia of childhood (ORPHA:2131, occasional); Non-specific early-onset epileptic encephalopathy (ORPHA:442835, occasional)
- IFNG: Tuberous sclerosis complex (ORPHA:805, frequent)
- SLC1A2: Non-specific early-onset epileptic encephalopathy (ORPHA:442835, occasional)
- SCN2A: Alternating hemiplegia of childhood (ORPHA:2131, occasional); Dravet syndrome (ORPHA:33069, occasional)
- GRIK2: neurodevelopmental disorder with impaired language and ataxia and with or without seizures (OMIM:619580, 1/11)
- NECAP1: Non-specific early-onset epileptic encephalopathy (ORPHA:442835, occasional)
- NAA20: intellectual developmental disorder, autosomal recessive 73 (OMIM:619717, 1/5)
- CDK19: Non-specific early-onset epileptic encephalopathy (ORPHA:442835, occasional)
- VANGL1: Caudal regression syndrome (ORPHA:3027, very frequent)
- KANSL1: Koolen-de Vries syndrome (OMIM:610443)
- RAI1: Smith-Magenis syndrome (ORPHA:819, frequent)
- NONO: intellectual developmental disorder, X-linked, syndromic 34 (OMIM:300967, 1/1)
- TTI1: neurodevelopmental disorder with microcephaly and movement abnormalities (OMIM:620445, 1/11)
- GCSH: multiple mitochondrial dysfunctions syndrome 7 (OMIM:620423, 1/1)
- CNKSR2: intellectual developmental disorder, X-linked, syndromic, Houge type (OMIM:301008, 1/1); Non-specific early-onset epileptic encephalopathy (ORPHA:442835, occasional)
- SLC13A5: Non-specific early-onset epileptic encephalopathy (ORPHA:442835, occasional)
- UBR5 (ubiquitin protein ligase E3 component n-recognin 5): neurodevelopmental disorder with speech delay and behavioral abnormalities (OMIM:621372, 1/1)
- KCNH5: Non-specific early-onset epileptic encephalopathy (ORPHA:442835, occasional)
- VPS35: Hereditary late-onset Parkinson disease (ORPHA:411602, occasional)
- FGF8: Septopreoptic holoprosencephaly (ORPHA:280195, frequent)
- TMEM240: spinocerebellar ataxia type 21 (OMIM:607454, 1/5)
- RELN: Epilepsy with auditory features (ORPHA:101046, very rare)
- SRCAP: Floating-Harbor syndrome (ORPHA:2044, occasional)
- GABRB3: developmental and epileptic encephalopathy, 43 (OMIM:617113, 2/4)
- SCN3A: Non-specific early-onset epileptic encephalopathy (ORPHA:442835, occasional)
- ADAT3: Intellectual disability-strabismus syndrome (ORPHA:363528, occasional)
- CRIPTO: Septopreoptic holoprosencephaly (ORPHA:280195, frequent)
- KNL1: microcephaly 4, primary, autosomal recessive (OMIM:604321)
- GABRG2: Dravet syndrome (ORPHA:33069, occasional); Non-specific early-onset epileptic encephalopathy (ORPHA:442835, occasional)
- PPP2R5C: Houge-Janssens syndrome 4 (OMIM:621185, 1/22)
- C19orf12: neurodegeneration with brain iron accumulation 4 (OMIM:614298)
- KCNB1: Non-specific early-onset epileptic encephalopathy (ORPHA:442835, occasional)
- GIGYF2: Hereditary late-onset Parkinson disease (ORPHA:411602, occasional)
- COQ5: coenzyme q10 deficiency, primary, 9 (OMIM:619028, 1/3)
- GLDC: glycine encephalopathy 1 (OMIM:605899)
- PCDH19: Dravet syndrome (ORPHA:33069, occasional); PCDH19 clustering epilepsy (ORPHA:714652, occasional)
- ZIC2: Septopreoptic holoprosencephaly (ORPHA:280195, frequent)
- KCNC2: Non-specific early-onset epileptic encephalopathy (ORPHA:442835, occasional)
- AQP4: megalencephalic leukoencephalopathy with subcortical cysts 4, remitting (OMIM:620448, 2/2)
- TRAK1: Non-specific early-onset epileptic encephalopathy (ORPHA:442835, occasional)
- HTRA2: Young-onset Parkinson disease (ORPHA:2828, very rare)
- ACTL6B: Non-specific early-onset epileptic encephalopathy (ORPHA:442835, occasional)
- EIF4A2: neurodevelopmental disorder with hypotonia and speech delay, with or without seizures (OMIM:620455, 1/1)
- NUS1: Non-specific early-onset epileptic encephalopathy (ORPHA:442835, occasional)
- KCNA2: Non-specific early-onset epileptic encephalopathy (ORPHA:442835, occasional)
- GLI2: Septopreoptic holoprosencephaly (ORPHA:280195, frequent)
- FBXW11 (F-box and WD repeat domain containing 11): neurodevelopmental, jaw, eye, and digital syndrome (OMIM:618914, 1/6)
- DNM1: Non-specific early-onset epileptic encephalopathy (ORPHA:442835, occasional)
- SYNJ1: Young-onset Parkinson disease (ORPHA:2828, very rare); Non-specific early-onset epileptic encephalopathy (ORPHA:442835, occasional)
- GBA1 (glucosylceramidase beta 1): Hereditary late-onset Parkinson disease (ORPHA:411602, occasional)
- MDGA2: Non-specific early-onset epileptic encephalopathy (ORPHA:442835, occasional)
- MYT1L: MYT1L-related developmental delay-intellectual disability-obesity syndrome (ORPHA:647799, frequent)
- AP3B2 (adaptor related protein complex 3 subunit beta 2): Non-specific early-onset epileptic encephalopathy (ORPHA:442835, occasional)
- PRKN: Young-onset Parkinson disease (ORPHA:2828, very rare)

Phenotype: Impulsivity
Acting on the spur of the moment or on a momentary basis without consideration of outcomes; having difficulty establishing or following plans; experiencing a sense of urgency and engaging in behavior that is uninhibited, cannot be inhibited, and is uncontrolled. The possibility of repression is inconceivable.
Identifier: HP:0100710
Synonyms: Impulsive
Parent terms: is a Disinhibition
